Organism: Sus scrofa
Source: Gene Ontology annotations
Aspect: biological process
Evidence codes: IBA biological aspect of ancestor; IEA electronic annotation

Genes annotated directly (4):
- CD74 (CD74 molecule): involved in, IBA; IEA
- LAPTM5 (lysosomal protein transmembrane 5): involved in, IEA
- SEMA7A (semaphorin 7A): involved in, IEA
- WNT5A (Wnt family member 5A): involved in, IEA

GO term: positive regulation of macrophage cytokine production
Any process that increases the rate, frequency or extent of macrophage cytokine production. Macrophage cytokine production is the appearance of a chemokine due to biosynthesis or secretion following a cellular stimulus, resulting in an increase in its intracellular or extracellular levels.
Identifier: GO:0060907
Parent terms: is a regulation of macrophage cytokine production; is a positive regulation of myeloid leukocyte cytokine production involved in immune response
Regulates: positively regulates macrophage cytokine production
